Organism: Homo sapiens
Source: ChEA3 tissue library, liver
Content: genes co-expressed with the factor in samples of this tissue

Co-expressed genes (300):
HR, L1CAM, RP11-350O14.18, AVPR2, CBX2, TLE2, NPY4R, LMO1, NPY4R2, CDKN2A, AKR1B1, RABL6, RP11-428O23.1, GNAI2P2, NUP210, RP11-546B8.6, KRT81, NCOR2, MYPN, GRIN2D, CDK5R2, CH507-42P11.8, FOXO6, ULK1, ALPG,
FIBCD1, BASP1, PLCD3, PDGFRB, PTPRU, SLC7A5, PITX1, TMEM250, CAD, MGAT5B, TCOF1, RIMS4, TLX3, LAMA5, LHX5, CYCSP6, HCFC1, WNT6, PRPF8, PAX4, PFAS, ANKRD13B, STXBP1, AE000658.25, DHX37,
GCN1, VARS1, DMRTA2, MYBBP1A, TKT, CTD-2161E19.1, NDOR1, GABRQ, RRP1B, NACC1, DCAF13P2, PTPRS, IFNA12P, GPR156, GBX2, RP11-864G5.7, WDR4, RP11-31H15.2, LRFN4, ARHGAP39, LRRC26, PWP2, MNX1, SNAPC4, CDC25B,
DHX30, NT5C1A, RAD51L3-RFFL, NMNAT2, QSOX2, RPTOR, ATP13A1, PRRC2A, HOXC5, CHRNA9, FSCN1, ADCY3, RSPH4A, SMIM45, GATA2, RHOV, RP11-666O2.4, RP11-989E6.11, NEUROG2, LONP1, LMNB2, UGT1A7, RPL8, NUP188, KIF7,
FNDC10, USP5, HOXC9, CHAF1A, DDX23, KRT9, POLD1, YBX1, SHISAL1, DPY19L2P5, NONO, HCN2, MRC2, HNRNPAB, SENP3, PKN3, ANKRD63, LARP1, ZMYND19, SBF1, NELFB, CLCA2, UHRF1, PRRC2B, SF3A1,
RECQL4, FOXM1, RP1-85D24.1, JPH3, TSSK5P, DLX3, IRAK1, INTS1, ISL2, EIF4EBP1P1, SETD1A, GDF1, PDXK, PRSS21, PTBP1, SIX2, ANAPC2, LAS1L, EHMT2, BRPF1, POLR2A, NOP2, PGAM5, SETD1B, BCAR3,
GPRIN1, RPS23P10, TWNK, ADGRL1, PHF19, FOXL2, RP11-342M3.2, RP11-66N11.6, AL034550.1, DDX54, GEMIN4, KSR1, RRP1, RP11-718M20.5, OR13H1, FAM78A, RP11-849F2.7, C1QTNF6, SLC25A6, NKAIN1P1, PITPNM1, BSNDP2, TRIM28, CEACAMP11, RP11-9E13.4,
CRYBA2, KIAA0319, PSMC3IP, PLEC, CITED1, ASPNAT, FOXK1, FLYWCH2, ZC3H7B, ECEL1P3, CTD-2571E19.3, HOXC13, DPYSL5, RCC2, AC024162.2, PRDM12, INCENP, FBXL16, ALPP, SEC16A, AC104057.1, RAVER1, PSAP, CTD-2135J3.4, ENTR1,
IGFL1P1, AC009065.1, CTC-281F24.5, KMT5AP1, EFTUD2, TEAD4, ABL1, ATAD3A, TP73, FOXL2NB, CHERP, GNG13, HPCAL1, KCNJ12, HSD17B1P1, CIZ1, RP11-241M13.2, PELP1, HMGXB3, HASPIN, CSPG4, FAM86LP, NCKAP5L, CD24P2, ABCB9,
ELF4, EIF5A, TRABD2A, RP11-46A10.6, RP1-290F12.3, CTD-2278I10.6, ALYREF, ABCF1, GALR2, MPP2, FARSA, PFN1, MAML1, PRKX, ABC7-42404400C24.1, TOR4A, FBXO41, PODXL2, NOC2L, A4GALT, CCDC77, GMEB2, CENPB, AK4P3, KIF18B,
AC090094.1, SNRPCP1, RP11-57A19.4, ADGRB2, SNRNP200, DLX1, PPP1R26, BAG1, RAD21, EHMT1, FAM171A2, SCAF1, FLNA, EIF3B, TONSL, RP11-601H16.1, CDR2L, PSMD3, POLR3H, RP11-424C20.2, KHSRP, MED12, ADRM1, PIK3R2, SPINDOC,
RP11-434D2.9, GAS2L1, CDKN2B, POLR1A, PRKDC, NACC2, DLX4, SLX9, MYBL2, SLC16A3, CBX6, PRPF19, TRAF2, MICALL1, CDC6, RP11-158L12.2, NLE1, PPM1G, CH507-42P11.2, CTC-224D3.1, DHX16, ELAC2, HOXC6, LDHB, RP11-958N24.1

Transcription factor: BARHL1 (BarH like homeobox 1)
